Organism: Rattus norvegicus
Source: TISSUES (Jensen lab), knowledge channel; confidence from 1 to 5
Aspect: BrendaTissueOBO

Genes annotated directly (2):
- Chrm2 (cholinergic receptor, muscarinic 2): confidence 4, UniProtKB-RC
- Chrm3 (cholinergic receptor, muscarinic 3): confidence 4, UniProtKB-RC

Term: iris
The circular pigmented membrane behind the cornea, perforated by the pupil; the most anterior portion of the vascular tunic of the eye, it is made up of a flat bar of circular muscular fibers surrounding the pupil, a thin layer of smooth muscle fibers by which the pupil is dilated, thus regulating the amount of light entering the eye, and posteriorly two layers of pigmented epithelial cells.
Identifier: BTO:0000653
Parent terms: part of eye
